Organism: Mus musculus
Source: Gene Ontology annotations
Aspect: molecular function
Evidence codes: IBA biological aspect of ancestor; IDA direct assay; IEA electronic annotation; IGI genetic interaction; IMP mutant phenotype; ISO sequence orthology; ISS sequence or structural similarity; NAS non-traceable author statement

Genes annotated directly (4):
- Aldoc: enables, NAS PMID:16294306; IDA PMID:4337889; IEA; ISS; 2 more
- Aldob: enables, IMP (occurs in liver) PMID:25637246; IDA (occurs in liver) PMID:604178; IEA; IBA; 1 more
- Aldoart2: enables, IEA
- Aldoa: enables, IDA (occurs in skeletal muscle tissue) PMID:11785984; IDA PMID:11785984; IMP PMID:23495010; IGI with Aldob (occurs in liver) PMID:25637246; 5 more

GO term: fructose-bisphosphate aldolase activity
Catalysis of the reaction: beta-D-fructose 1,6-bisphosphate = D-glyceraldehyde 3-phosphate + dihydroxyacetone phosphate.
Identifier: GO:0004332
Parent terms: is a aldehyde-lyase activity
